GO term: obsolete L-amino acid metabolic process
Species: Gallus gallus
Database: Gene Ontology annotations
Description: OBSOLETE. The chemical reactions and pathways involving an L-amino acid.
Identifier: GO:0170033
Synonyms: L-alpha-amino acid metabolism; L-amino acid metabolism
Aspect: biological process
Evidence codes: IEA electronic annotation

Genes annotated directly: involved in, IEA (4):
GOT1, CYLY, MTRR, CBS
